Organism: Homo sapiens
Source: Harmonizome dataset PFOCR Pathway Figure Associations 2024
Set type: pathway
Association: protein-pathway associations extracted from figures in published literature
Measurement: association by literature curation

Genes (10):
AR CD80 EEF2K EGFR ERBB2 FAS HSF1 PFKP YY1 ZBTB10

Set: PMC10340792__F2
Targeting transcription factor YY1 for antitumor therapy (Pathway Figure Optical Character Recognition, )
Study: PMC10340792
Link: https://pfocr.wikipathways.org/figures/PMC10340792__F2.html
